TG(18:2(9Z,12Z)/22:5(7Z,10Z,13Z,16Z,19Z)/18:3(6Z,9Z,12Z))
Homo sapiens, Harmonizome dataset HMDB Metabolites of Enzymes

Link: http://www.hmdb.ca/metabolites/HMDB52802
Set type: metabolite
Association: protein-metabolite associations by manual literature curation
Measurement: association by literature curation

Genes (34):
CETP, APOC3, APOE, DGAT2, P4HB, PLB1, PNPLA4, LIPA, APOA4, LIPE, PNLIPRP1, MOGAT1, MOGAT2, LIPF, LPL, LIPG, APOA5, PNPLA3, CES1, CPT2, PNLIP, APOA1, PNLIPRP2, MTTP, CD36,
APOB, LIPC, DGAT1, CEL, MOGAT3, SLC27A1, CPT1B, CPT1A, MGLL
